phosphomannomutase activity
Arabidopsis thaliana, Gene Ontology annotations

Catalysis of the reaction: alpha-D-mannose 1-phosphate = D-mannose 6-phosphate.

Identifier: GO:0004615
Parent terms: is a intramolecular phosphotransferase activity
Aspect: molecular function
Evidence codes: IBA biological aspect of ancestor; IDA direct assay; IEA electronic annotation

Genes annotated directly (2):
- AT1G70820 (phosphoglucomutase, putative / glucose phosphomutase): enables, IBA
- PMM (phosphomannomutase): enables, IDA PMID:17217471; IEA; IBA
